Organism: Homo sapiens
Source: GenCC gene-disease validity submissions

Genes (1):
- SYNE4 (spectrin repeat containing nuclear envelope family member 4): strong (autosomal recessive, Labcorp Genetics (formerly Invitae)) PMID:238616 PMID:23348741; strong (autosomal recessive, PanelApp Australia) PMID:23348741 PMID:28958982

Disease: autosomal recessive nonsyndromic hearing loss 76
Identifier: MONDO:0014237
